Organism: Homo sapiens
Source: Human Phenotype Ontology gene annotations

Genes with this phenotype in their diseases (20):
- CD151 (CD151 molecule (Raph blood group)): epidermolysis bullosa simplex 7, with nephropathy and deafness (OMIM:609057)
- EYA1 (EYA transcriptional coactivator and phosphatase 1): branchiootorenal syndrome 1 (OMIM:113650)
- FGFR2 (fibroblast growth factor receptor 2): Saethre-Chotzen syndrome (ORPHA:794, frequent)
- FGFR3 (fibroblast growth factor receptor 3): Saethre-Chotzen syndrome (ORPHA:794, frequent)
- KAT6A (lysine acetyltransferase 6A): autosomal dominant intellectual disability-craniofacial anomalies-cardiac defects syndrome (OMIM:616268, 2/5); KAT6-related intellectual disability-craniofacial anomalies-cardiac defects syndrome (ORPHA:457193, occasional)
- KNSTRN (kinetochore localized astrin (SPAG5) binding protein): Roifman-Chitayat Syndrome (OMIM:613328); Combined immunodeficiency with facio-oculo-skeletal anomalies (ORPHA:221139, frequent)
- MED12 (mediator complex subunit 12): cholestasis-pigmentary retinopathy-cleft palate syndrome (OMIM:301068, 1/4)
- NIPBL (NIPBL cohesin loading factor): Cornelia de Lange syndrome 1 (OMIM:122470, 3/5)
- PAX1 (paired box 1): otofaciocervical syndrome 2 (OMIM:615560, 4/4)
- PIK3CD (phosphatidylinositol-4,5-bisphosphate 3-kinase catalytic subunit delta): Roifman-Chitayat Syndrome (OMIM:613328); Combined immunodeficiency with facio-oculo-skeletal anomalies (ORPHA:221139, frequent)
- PPP1CB (protein phosphatase 1 catalytic subunit beta): Noonan syndrome-like disorder with loose anagen hair 2 (OMIM:617506, 1/4)
- PTDSS1 (phosphatidylserine synthase 1): Lenz-Majewski hyperostotic dwarfism (OMIM:151050, 3/5)
- SF3B4 (splicing factor 3b subunit 4): Nager acrofacial dysostosis (OMIM:154400, 3/3)
- SIX1 (SIX homeobox 1): branchiootorenal syndrome 1 (OMIM:113650); branchiootic syndrome 3 (OMIM:608389)
- SPRED2 (sprouty related EVH1 domain containing 2): Noonan syndrome 14 (OMIM:619745, 1/4)
- TCOF1 (treacle ribosome biogenesis factor 1): Treacher Collins syndrome 1 (OMIM:154500)
- TET3 (tet methylcytosine dioxygenase 3): Beck-Fahrner syndrome (OMIM:618798, 1/10)
- TP63 (tumor protein p63): ectrodactyly, ectodermal dysplasia, and cleft lip-palate syndrome 3 (OMIM:604292, 6/6)
- TWIST1 (twist family bHLH transcription factor 1): Saethre-Chotzen syndrome (ORPHA:794, frequent)
- YY1 (YY1 transcription factor): Gabriele-de Vries syndrome (ORPHA:506358, occasional)

Phenotype: Lacrimal duct stenosis
Narrowing of a tear duct (lacrimal duct).
Identifier: HP:0007678
Synonyms: Narrowing of the tear duct; Nasolacrimal duct stenosis
Parent terms: is a Nasolacrimal duct obstruction
